Organism: Rattus norvegicus
Source: miEAA, miRBase Seed family mature

microRNAs (1):
rno-miR-742-3p

microRNA set: AAAGCCA
